GO term: positive regulation of single-species biofilm formation on inanimate substrate
Species: Candida albicans SC5314
Database: Gene Ontology annotations
Description: Any process that activates or increases the frequency, rate or extent of single-species biofilm formation on inanimate substrate.
Identifier: GO:1900233
Synonyms: up regulation of single-species biofilm formation on inanimate substrate; up-regulation of single-species biofilm formation on inanimate substrate; upregulation of single-species biofilm formation on inanimate substrate
Parent terms: is a positive regulation of single-species biofilm formation; is a regulation of single-species biofilm formation on inanimate substrate
Regulates: positively regulates single-species biofilm formation on inanimate substrate
Aspect: biological process
Evidence codes: IMP mutant phenotype

Genes annotated directly (12):
- MOB2 (Mob2p): acts upstream of or within, IMP PMID:22589718
- BRG1 (GATA-type transcription factor BRG1): acts upstream of or within, IMP PMID:22757963
- MED20 (Med20p): acts upstream of or within, IMP PMID:22496666
- TYE7 (regulatory transcription factor TYE7): acts upstream of or within, IMP PMID:21414038
- CAS4 (Cas4p): acts upstream of or within, IMP PMID:22589718
- MSB2 (Msb2p): acts upstream of or within, IMP PMID:23139737
- SRB9 (Srb9p): acts upstream of or within, IMP PMID:22496666
- IRA2 (Ras GTPase activating protein): acts upstream of or within, IMP PMID:26202015
- KIC1 (putative serine/threonine protein kinase): acts upstream of or within, IMP PMID:22589718
- CBK1 (serine/threonine protein kinase): acts upstream of or within, IMP PMID:22589718
- SOH1 (Soh1p): acts upstream of or within, IMP PMID:22496666
- GCN4 (amino acid starvation-responsive transcription factor): acts upstream of or within, IMP PMID:15075282
